Disease: Cystic Adenomatoid Malformation of Lung, Congenital
Species: Homo sapiens
Database: DisGeNET, all sources
UMLS: C0010668
Class: Congenital Abnormality

Score 0.1 to 0.3 (1):
TTC7A

Score below 0.1, mostly text-mined (10):
FGF10, KLF5, EGFR, ELN, FABP7, FGF7, FGF9, FGFR2, SOX2, TP53
